CACNG6 (Homo sapiens): relations recorded in curated interaction databases

CACNG6 interacts with CD63 (BioGRID) [PMID 33961781]; CDS1 (BioGRID) [PMID 33961781]; FITM2 (BioGRID) [PMID 33961781]; GOLGA5 (BioGRID) [PMID 33961781]; HSPD1 (IntAct/BioGRID) [PMID 30021884]; LGALS3 (BioGRID) [PMID 33961781]; LMBR1 (BioGRID) [PMID 33961781]; LMBRD2 (BioGRID) [PMID 33961781]; MFSD5 (BioGRID) [PMID 33961781]; MRS2 (BioGRID) [PMID 33961781]; MSMO1 (BioGRID) [PMID 33961781]; MT-CO1 (BioGRID) [PMID 33961781]; MT-ND1 (BioGRID) [PMID 33961781]; NRM (BioGRID) [PMID 33961781]; PIGW (BioGRID) [PMID 33961781]; PRKN (BioGRID) [PMID 35256949]; PRR27 (BioGRID) [PMID 33961781]; PTPRA (BioGRID) [PMID 33961781]; RABAC1 (BioGRID) [PMID 33961781]; RNF121 (BioGRID) [PMID 33961781]; SLC19A2 (BioGRID) [PMID 33961781]; SLC25A14 (BioGRID) [PMID 33961781]; SLC25A30 (BioGRID) [PMID 33961781]; SLC35B2 (BioGRID) [PMID 33961781]; SLC35F2 (BioGRID) [PMID 33961781].
CACNG6 interacts with SLC38A3 (BioGRID) [PMID 33961781]; SLC5A3 (BioGRID) [PMID 33961781]; SLC7A2 (BioGRID) [PMID 33961781]; TNPO3 (BioGRID) [PMID 33961781]; TSPAN3 (BioGRID) [PMID 33961781]; TTYH3 (BioGRID) [PMID 33961781]; VMP1 (BioGRID) [PMID 33961781]; XPO6 (BioGRID) [PMID 33961781].